microRNA set: neuroepithelial cell differentiation (GO:0060563)
Species: Homo sapiens
Database: miEAA, GO Annotations indirect mature

microRNAs (204):
hsa-miR-550a-5p, hsa-miR-4687-5p, hsa-miR-1279, hsa-miR-548h-3p, hsa-miR-548z, hsa-miR-940, hsa-miR-548j-3p, hsa-miR-145-5p, hsa-miR-1252-5p, hsa-miR-30b-5p, hsa-miR-548az-3p, hsa-miR-5684, hsa-miR-19b-3p, hsa-miR-4760-5p, hsa-miR-93-5p, hsa-miR-5190, hsa-miR-4656, hsa-miR-21-3p, hsa-miR-211-5p, hsa-miR-548az-5p, hsa-miR-25-3p, hsa-miR-148b-3p, hsa-miR-6851-5p, hsa-miR-6789-5p, hsa-miR-191-5p,
hsa-miR-548f-5p, hsa-miR-548ae-3p, hsa-miR-30a-5p, hsa-miR-6882-5p, hsa-miR-4279, hsa-miR-489-3p, hsa-miR-335-5p, hsa-miR-550b-2-5p, hsa-miR-548g-5p, hsa-miR-7847-3p, hsa-miR-519a-3p, hsa-miR-503-5p, hsa-miR-3065-5p, hsa-miR-548aj-3p, hsa-miR-4795-5p, hsa-miR-1292-5p, hsa-miR-6884-3p, hsa-miR-139-3p, hsa-miR-6749-3p, hsa-miR-618, hsa-miR-6743-5p, hsa-miR-4802-3p, hsa-miR-548aj-5p, hsa-miR-596, hsa-miR-128-3p,
hsa-miR-6082, hsa-miR-6740-5p, hsa-miR-6779-3p, hsa-miR-4434, hsa-miR-129-1-3p, hsa-miR-548f-3p, hsa-miR-432-3p, hsa-miR-31-5p, hsa-miR-3616-5p, hsa-miR-576-3p, hsa-miR-519d-3p, hsa-miR-92b-3p, hsa-miR-185-3p, hsa-miR-550a-3-5p, hsa-miR-548bb-3p, hsa-miR-6824-5p, hsa-miR-6756-3p, hsa-miR-4435, hsa-miR-1287-3p, hsa-miR-367-3p, hsa-miR-340-5p, hsa-miR-129-2-3p, hsa-miR-338-3p, hsa-miR-130b-3p, hsa-miR-4516,
hsa-miR-1267, hsa-miR-20a-5p, hsa-miR-5571-5p, hsa-miR-130a-3p, hsa-miR-339-5p, hsa-miR-129-5p, hsa-miR-2681-5p, hsa-miR-4720-5p, hsa-miR-5590-5p, hsa-miR-548s, hsa-miR-132-3p, hsa-miR-95-5p, hsa-miR-5588-5p, hsa-miR-561-3p, hsa-miR-4270, hsa-miR-4698, hsa-miR-1193, hsa-miR-1468-3p, hsa-miR-133a-3p, hsa-miR-212-3p, hsa-miR-4701-5p, hsa-miR-548aw, hsa-miR-1207-5p, hsa-miR-4776-3p, hsa-miR-30e-5p,
hsa-miR-363-3p, hsa-miR-98-5p, hsa-miR-376a-5p, hsa-miR-548c-3p, hsa-miR-4475, hsa-miR-140-5p, hsa-miR-4659b-5p, hsa-miR-4315, hsa-miR-548a-3p, hsa-miR-3163, hsa-miR-3134, hsa-miR-4799-3p, hsa-miR-4441, hsa-miR-1251-5p, hsa-miR-221-3p, hsa-miR-5703, hsa-miR-4790-5p, hsa-miR-7154-3p, hsa-miR-4688, hsa-miR-6085, hsa-miR-30c-5p, hsa-miR-455-5p, hsa-miR-7844-5p, hsa-miR-6886-3p, hsa-miR-4763-3p,
hsa-miR-4278, hsa-miR-369-3p, hsa-miR-4276, hsa-miR-106b-5p, hsa-miR-197-3p, hsa-miR-138-5p, hsa-miR-454-3p, hsa-miR-519c-3p, hsa-miR-548t-5p, hsa-miR-4307, hsa-miR-548x-3p, hsa-miR-3666, hsa-miR-320e, hsa-miR-30d-5p, hsa-miR-4528, hsa-miR-3529-3p, hsa-miR-3158-5p, hsa-miR-203a-5p, hsa-miR-6813-5p, hsa-miR-151a-5p, hsa-miR-588, hsa-miR-539-5p, hsa-miR-548am-3p, hsa-miR-519b-3p, hsa-miR-32-5p,
hsa-miR-7159-5p, hsa-miR-6894-5p, hsa-miR-3618, hsa-miR-17-5p, hsa-miR-106a-5p, hsa-miR-4428, hsa-miR-766-5p, hsa-miR-7854-3p, hsa-miR-7845-5p, hsa-miR-5582-3p, hsa-miR-6853-5p, hsa-miR-505-3p, hsa-miR-8061, hsa-miR-6893-5p, hsa-miR-20b-5p, hsa-miR-526b-3p, hsa-miR-548ac, hsa-miR-301a-3p, hsa-miR-3127-3p, hsa-miR-548d-3p, hsa-miR-301b-3p, hsa-miR-3613-3p, hsa-miR-548x-5p, hsa-miR-204-5p, hsa-miR-548e-3p,
hsa-miR-548ar-3p, hsa-miR-2392, hsa-miR-1252-3p, hsa-miR-92a-3p, hsa-miR-548aq-3p, hsa-miR-136-3p, hsa-miR-6808-5p, hsa-miR-4531, hsa-miR-6754-5p, hsa-miR-299-5p, hsa-miR-6885-3p, hsa-miR-573, hsa-miR-765, hsa-miR-122b-3p, hsa-miR-4659a-5p, hsa-miR-19a-3p, hsa-miR-4295, hsa-miR-3658, hsa-miR-3622b-5p, hsa-miR-6832-3p, hsa-miR-3689d, hsa-miR-555, hsa-miR-1253, hsa-miR-3662, hsa-miR-548ah-3p,
hsa-miR-602, hsa-miR-3187-3p, hsa-miR-4470, hsa-miR-1271-3p
